Organism: Homo sapiens
Source: ChEA3 tissue library, heart
Content: genes co-expressed with the factor in samples of this tissue

Co-expressed genes (300):
CCDC122, EPPIN, SPATA6L, TAS2R30, LRRTM2, CCDC144BP, CSMD3, AL023806.1, CCDC30, TMC2, FBXO15, RP11-536C10.3, OMG, ADAM32, KLRD1, NXNL2, CLDN20, RP11-749H20.3, TIGD1, GPR18, KYNU, SHOC1, KIAA0825, AC000367.1, SERPINA10,
PCDH9, RP11-169L17.3, RP11-1264N5.1, LHFPL5, IQCF3, ERVW-1, PGBD2, TRAPPC3L, PDE6A, C4BPB, TAS2R18P, DELEC1, GPR137C, SMG1P3, FCRL5, ATAD2B, POTEC, AC006994.1, EFCAB6, ZNF562, MYO9A, RP11-123C21.2, CLN5, AKR1B15, PCDHA4,
ZC3H11D, INTU, RP11-203I2.2, RALGAPA1P1, HELB, CYB5R5, ZDHHC15, GCSAML, MBD5, SHC4, TBC1D32, HTN3, WDFY3, SNRPGP18, RNF138P1, ZNF407, BIRC6, ANKRD36, STK3, SMG1P1, CTCFL, ANKRD36C, HNRNPA1P54, RPL12P24, CCDC169,
TMPRSS4, SUCLG2P4, AL596220.1, TAS2R15P, ZNF26, AGO3, RP11-330C7.3, LINC02898, CHRM5, RP11-474L11.5, RP11-22B10.3, LECT2, MTRFR, LPP, NOPCHAP1, ZBP1, RP11-393I2.2, RP11-9J18.1, RP11-93L14.1, SLC60A2, RP11-351O1.4, EDDM3CP, TNRC6B, DDX18P1, RP11-108A14.2,
LRRC53, RP11-454F8.2, ZNF772, STK33, NPFFR1, TMEM212, BDP1, BLTP1, UGT1A1, TCEANC2, LCLAT1, RGR, UTRN, DGKH, ANKAR, RP4-597J3.1, C6orf163, RP1-76C18.1, KIR3DX1, LRRTM3, INSYN2A, PPIAL4G, RP11-631M6.3, MACF1, SYNE2,
RP11-2J18.1, SMG1, ZNF90P1, AP004289.2, ZNF37BP, KLRC1, MKLN1, RALGAPA1, GVQW1, VPS13B, PABPC1P11, VPS13C, C8orf34, HSPD1P11, CHP2, PRH2, DDHD1, KMT2C, GDAP2, CCDC144A, ASB3, SETX, N4BP2L2, LNPEP, XRCC2,
GPR52, PNPT1P1, REV3L, CEP350, CDK4P1, PHC3, EFHC1, AC004076.7, RP11-119H12.4, PATE4, ITK, ZNF37A, APOBEC4, RP4-814D15.1, HERC1, TMEM213, TAS2R50, BTF3L4P4, ATP5F1AP10, CBX5P1, RP11-10L12.2, ZNF483, SAG, CYP4F8, RAPGEF6,
IYD, TAS2R31, ZBED6, RP11-99A14.1, AP000857.2, PPP1R9A, RTTN, SZT2, AC092881.1, COL10A1, CNKSR3, OR11A1, RP11-329J18.4, CENPC, RP11-420K10.1, ERCC6L2, SHPRH, SRD5A1, ATM, CEP192, CDKAL1, RPL3P6, TPH2, ZSCAN30, AC005086.3,
RP11-311B14.1, RP11-15J10.8, CHD9, UBN2, RANBP17, SLC22A25, MAPK6P3, TRPM7, HMGB1P41, KCNJ6, NANOGP4, ANKLE1, ZNF460, APOL4, SLC9C1, AC009967.3, RP11-176H8.1, CRYBG3, AL138479.3, FOXL2NB, DPY19L1P1, SLFN12L, DNAH11, DMD, RP11-568G11.4,
POGLUT2P1, RP11-225N10.3, SNX13, ASH1L, RAPGEF2, MLH3, PUS7L, RP11-235P11.1, ADGRD2, AP005901.1, ZNF726, FAM151B, RP11-578F21.1, FAM135A, RP11-274B21.1, RP11-73E6.2, RP11-415D17.1, SUMO4, ARFGEF1, ZNF780A, SIGLEC8, IFNW1, CCDC144CP, ZNF451, METTL25,
AKAP9, MYCBP2, RBMS3, KLF12, RP11-453N18.1, EBLN2, MPV17L, IGFL4, INO80D, TUT4, RP11-362F19.2, TEX35, MDM4, ZNF141, AC003989.4, RPS4XP5, CCDC83, RICTOR, CCDC7, RP11-160A9.3, HECTD1, SULT1C2, SHISA9, DENND4C, GLIPR1L2,
PCM1, PCNX1, CNTLN, DDX60L, GSTO2, OPHN1, TAS2R13, NKTR, PDS5B, FPGT-TNNI3K, TASOR, AKR7L, GK5, REL, SMAD2, FAT4, SMG1P5, ARHGAP5, SERTAD4BP, DDX10P1, RP11-455G16.1, BNIP3P40, ZNF493, DST, BAZ2B

Transcription factor: POU5F2 (POU domain class 5, transcription factor 2)
